Gene-disease associations from all sources, text mining included, DisGeNET
Organism: Homo sapiens

Caudal interpedicular narrowing: KIF22
Causalgia: SMUG1
Caused by mutation in the TBC1 domain family, member 24 gene (TBC1D24, 613577.0004): TBC1D24
Caused by mutation in the transportin 3 gene (TNPO3, 610032.0001): TNPO3
Caused by mutation in the zinc finger- and BTB domain-containing protein-42 (ZBTB42, 613915.0001): ZBTB42
Cavernous Angioma, Central Nervous System: KRIT1, CCM2
Cavernous Hemangioma, Extracerebral: KRIT1, CCM2
Cavernous Hemangioma, Intracerebral: KRIT1, CCM2
Cavernous Sinus Meningioma: KMT2D
Cavernous Sinus Thrombosis: SLC9A6
Cavernous hemangioma of retina: KRIT1, PDCD10, CCM2
Cavernous sinus syndrome: SMUG1
Cavitary Optic Disc Anomalies: MMP19
Cavitation of lung: MMP7, CD209
Cavitation of the basal ganglia: FTL
Cecal Neoplasms: CCND1, CTNNB1, KRAS, KRT20, TP53
Cecum Carcinoma: MLH1
Cellular Congenital Mesoblastic Nephroma: NTRK3, CD6
Cellular Myxoma: GNAS
Cellular Schwannoma: CHD4
Cellular angiofibroma: FOXO1, CD99
Cellular fibroma: FOXL2, MKI67, USP6, MIB1
Cellular leiomyoma: ESR1, EZH2, LDHA, PGR, MED12
Cellular metachromasia: GNS, HGSNAT
Cellulitis and abscess NOS (disorder): CEP70
Cellulitis of abdominal wall: CSF3
Cementoma: CD6, EZH2, MIR199A1, MIR199A2, MIR200C
Central Hypogonadism: PROKR2
Central Nervous System Embryonal Neoplasm: FLI1, CD99, NOS1, NOS2
Central Nervous System Germinoma: JMJD1C, CDH1, KIT
Central Nervous System Inborn Metabolic Diseases: FOLR1, GLUL, SCO2, NDUFAF2
Central Nervous System Langerhans Cell Histiocytosis: SPP1
Central Nervous System Melanocytic Neoplasm: CDKN2A
Central Nervous System Metabolic Disorders: CPT2, ALDH5A1
Central Nervous System Neoplasms, Primary: TP53, BAP1, INSM1, PLAU
Central Nervous System Vascular Malformations: F2, F5
Central blindness: AMD1, AMD1P2, CHM, IL18, VEGFA
Central centrifugal cicatricial alopecia: PADI3
Central core regions in muscle fibers: RYR1, MICU1
Central cyanosis: HBA1, HBA2, HBG2
